Organism: Mus musculus
Source: RegNetwork

Targets (210):
Gramd1b, Oat, Grina, Mast4, Tcf15, Mrfap1, Fabp4, Kdelr1, Chst2, Gm5891, D430041D05Rik, Zfp511, Nfkb2, Gfod1, Atl3, Tnrc6b, Ypel2, Alx4, Fmn2, Gigyf2, Uimc1, P2rx5, Gm773, Colgalt1, Relb,
Tmem86a, Sycp3, Aldob, Rps24, Krt79, Nufip2, Rtkn2, Slc24a2, Rims3, Ccne1, Acp7, Capn12, Phf1, Sos1, Cdipt, Mcpt2, Ly86, Slitrk4, Tmem161a, Ppargc1a, Tet3, Morc4, Hexa, Ets1, Slc38a5,
Kcne3, Hrg, Lhx4, Tmc5, Mthfr, Ncoa4, Lmbr1l, Rbm39, Bfsp2, Nrip1, Crtc2, Vav1, Noto, P2rx7, Otud5, Asxl2, Rhod, Kif2a, Plcg1, Mypop, Rnf31, Tia1, Ddb1, Neurod2, Dio2,
Airn, Ctdnep1, Sel1l, Krtdap, Atrnl1, Nol4l, Ipmk, Aplf, Parp6, Dhx58, Rgl2, Serpinh1, Phf7, Spen, Rffl, Peli3, Map3k11, Pappa2, Zfand2b, Rab11fip1, Nxf2, Lrrc49, Ndufa3, Cyp4f14, Khsrp,
Ank3, Cxxc5, Slc1a6, Kalrn, Dnajc30, Kcnmb4, Iqcf3, Ltbp1, Vwce, Trim7, Ephb2, Fcsk, Mon1b, Ube2n, Efemp1, Zfp687, Optc, Rnd3, Mll2, Gga1, Lhfpl3, Slc4a1ap, Lats1, 4921517D22Rik, Slitrk6,
Ggt1, Sir2l1, Limk1, Gpr17, Pradc1, Marchf9, 5930403N24Rik, Dzip3, Egln2, Orc2, Tnk2, Cdkn1c, Arpc1b, Elf2, Sec14l1, Igbp1, Trim3, Slc25a27, Ap2s1, Sp100, Ro60, Lim2, Pim1, Gsg1l, Zic3,
Abhd6, Kcnip1, Cebpb, Creb3l1, Bcorl1, Chchd1, Dscaml1, Neo1, Itih4, Zc3h11d, Sphk1, Snta1, Tmem121, Wdr91, Rhebl1, Skap1, Col11a1, Fmn1, H13, Cntn2, Apbb3, Ctsf, Hras, Apcs, Tcp11x2,
Defb22, Dhdds, Arpp21, Cimip3, Sh3bgrl2, Rasl12, Eda, Sult4a1, Bbs9, Lrrn2, Lingo1, Hgf, Camk2g, Ddx46, Mtmr12, Fa2h, Mecr, Slc10a3, Tbx22, Ssbp3, Tatdn1, B2m, Hivep3, Ccl19, Lman1l,
Adam22, Tmem143, Sh2b1, Amigo1, Map7d1, Gpr173, Enox1, Mapkbp1, Spatc1l, Arih1

Regulator: mmu-miR-469
